Gene set: cellular response to potassium ion
Species: Homo sapiens
Database: Harmonizome dataset GO Biological Process Annotations 2025
Description: Any process that results in a change in state or activity of a cell (in terms of movement, secretion, enzyme production, gene expression, etc.) as a result of a potassium ion stimulus. (Gene Ontology, GO_0035865)
Link: http://amigo.geneontology.org/amigo/term/GO:0035865
Set type: biological process
Association: gene-biological process associations from curated gene annotations
Measurement: association by literature curation

Genes (8):
MPP2 SLC12A2 LLGL1 CYP11B2 NEK7 CRHBP CACNA1H CYP11B1
